Organism: Homo sapiens
Source: DisGeNET, all sources
Class: Neoplastic Process

Score 0.1 to 0.3 (1):
MUC2

Score below 0.1, mostly text-mined (49):
KRAS, GNAS, TWIST1, MUC5AC, SERPINA5, TP53, PIK3CA, PIK3CB, PIK3CD, PIK3CG, MAP2K7, ADRA1A, ADRA2B, AKT1, ALK, APC, BRS3, CA2, CDH1, CDH2, CEACAM5, CEACAM3, CEACAM7, CTNNB1, EDNRA,
EPHB2, FUT8, GPR42, HIF1A, JUN, EPCAM, MCL1, MT-CO2, MAPK1, MAP2K1, PSG2, PTGS2, SSTR4, TLE3, TOP2A, VIM, LPAR2, CXCR6, SMUG1, RNF43, ACKR3, REG4, MUC16, MTCO2P12

Disease: Pseudomyxoma Peritonei
UMLS: C0033822
